positive regulation of calcium ion import (GO:0090280)
Homo sapiens, miEAA, GO Annotations indirect mature

microRNAs (125):
- hsa-let-7g-5p
- hsa-miR-126-3p
- hsa-miR-17-5p
- hsa-miR-6887-3p
- hsa-miR-6749-3p
- hsa-miR-4770
- hsa-miR-5193
- hsa-miR-6851-5p
- hsa-miR-3122
- hsa-miR-495-3p
- hsa-miR-5196-5p
- hsa-miR-3179
- hsa-miR-184
- hsa-miR-221-3p
- hsa-miR-4747-5p
- hsa-miR-3153
- hsa-miR-20a-5p
- hsa-miR-6891-3p
- hsa-miR-7152-3p
- hsa-miR-448
- hsa-miR-29a-3p
- hsa-miR-744-5p
- hsa-miR-23a-3p
- hsa-let-7a-5p
- hsa-miR-98-5p
- hsa-miR-6856-5p
- hsa-miR-124-3p
- hsa-miR-6881-3p
- hsa-miR-146b-3p
- hsa-miR-6794-5p
- hsa-miR-9-5p
- hsa-let-7g-3p
- hsa-miR-424-3p
- hsa-miR-29c-3p
- hsa-miR-5195-5p
- hsa-miR-223-3p
- hsa-miR-6859-5p
- hsa-miR-4469
- hsa-let-7i-5p
- hsa-miR-518a-5p
- hsa-miR-6831-5p
- hsa-miR-6722-3p
- hsa-miR-4667-3p
- hsa-miR-24-3p
- hsa-miR-149-5p
- hsa-miR-6880-5p
- hsa-miR-30b-5p
- hsa-miR-4533
- hsa-miR-4640-5p
- hsa-miR-4723-3p
- hsa-miR-1-3p
- hsa-let-7b-5p
- hsa-miR-362-3p
- hsa-miR-3183
- hsa-miR-6072
- hsa-miR-4726-5p
- hsa-miR-3125
- hsa-miR-6765-3p
- hsa-miR-329-3p
- hsa-miR-6733-5p
- hsa-miR-6088
- hsa-miR-7111-3p
- hsa-miR-146a-5p
- hsa-let-7e-5p
- hsa-miR-206
- hsa-miR-7847-3p
- hsa-miR-6895-5p
- hsa-miR-489-3p
- hsa-miR-20b-5p
- hsa-miR-29b-3p
- hsa-miR-6132
- hsa-miR-106b-5p
- hsa-let-7f-5p
- hsa-miR-31-5p
- hsa-miR-642a-5p
- hsa-miR-1909-3p
- hsa-miR-155-5p
- hsa-miR-4716-3p
- hsa-miR-526b-3p
- hsa-miR-363-5p
- hsa-miR-3202
- hsa-miR-3927-3p
- hsa-miR-6836-5p
- hsa-miR-1236-3p
- hsa-miR-519d-3p
- hsa-miR-5000-3p
- hsa-let-7d-5p
- hsa-miR-143-3p
- hsa-miR-128-3p
- hsa-miR-126-5p
- hsa-miR-26b-5p
- hsa-miR-519c-3p
- hsa-miR-454-3p
- hsa-miR-4458
- hsa-miR-6515-3p
- hsa-miR-767-5p
- hsa-miR-6730-5p
- hsa-miR-5681a
- hsa-miR-4500
- hsa-miR-3689d
- hsa-miR-34c-5p
- hsa-miR-34a-5p
- hsa-miR-3916
- hsa-miR-8485
- hsa-miR-6079
- hsa-miR-224-5p
- hsa-miR-4436a
- hsa-miR-6769b-3p
- hsa-miR-137-3p
- hsa-miR-488-3p
- hsa-miR-519a-3p
- hsa-miR-4451
- hsa-miR-93-5p
- hsa-miR-6745
- hsa-miR-519b-3p
- hsa-miR-2276-5p
- hsa-miR-106a-5p
- hsa-miR-6758-5p
- hsa-miR-6739-5p
- hsa-miR-625-5p
- hsa-miR-1228-3p
- hsa-miR-1-5p
- hsa-let-7c-5p
- hsa-miR-6780a-3p
- hsa-miR-6832-5p
